Organism: Arabidopsis thaliana
Source: Gene Ontology annotations
Aspect: biological process
Evidence codes: IBA biological aspect of ancestor; IMP mutant phenotype

Genes annotated directly (3):
- AT1G12400 (Nucleotide excision repair, TFIIH, subunit TTDA): involved in, IBA
- AT1G62886 (Nucleotide excision repair, TFIIH, subunit TTDA): involved in, IBA
- ERCC1 (nucleotide repair protein): acts upstream of or within, IMP PMID:15255863

GO term: nucleotide-excision repair, preincision complex assembly
The aggregation, arrangement and bonding together of proteins on DNA to form the multiprotein complex involved in damage recognition, DNA helix unwinding, and endonucleolytic cleavage at the site of DNA damage. This assembly occurs before the phosphodiester backbone of the damaged strand is cleaved 3' and 5' of the site of DNA damage.
Identifier: GO:0006294
Synonyms: nucleotide-excision repair, preincision complex formation
Parent terms: is a protein-DNA complex assembly; part of nucleotide-excision repair
